chromaffin granule membrane
Homo sapiens, Gene Ontology annotations

The lipid bilayer surrounding a chromaffin granule, a specialized secretory vesicle found in the cells of adrenal glands and various other organs, which is concerned with the synthesis, storage, metabolism, and secretion of epinephrine and norepinephrine.

Identifier: GO:0042584
Parent terms: is a secretory granule membrane; part of chromaffin granule
Aspect: cellular component
Evidence codes: IBA biological aspect of ancestor; IDA direct assay; IEA electronic annotation; ISS sequence or structural similarity

Genes annotated directly (4):
- ANXA7 (annexin A7): colocalizes with, IDA PMID:9268363
- CYB561 (cytochrome b561): is active in, IBA | located in, ISS; IEA
- SLC17A9 (solute carrier family 17 member 9): located in, ISS; IEA
- SRI (sorcin): colocalizes with, IDA PMID:9268363

Genes annotated directly: located in, IEA (5):
ATP8A1, DBH, DNAJC5, SYT1, SYT2
